GTEx eQTL 2025
Organism: Homo sapiens
Source: Harmonizome
Significance values for all gene-SNP pairs testing likelihood that SNP affects gene expression

STK33 (chr11_8596003_C_T_b38; SNP on Chromosome 11 (Genotype Tissue Expression, rs4244804))
RGPD4 (chr2_108449968_G_A_b38; SNP on Chromosome 2 (Genotype Tissue Expression, rs2378113))
CSNK1A1L (chr13_37105592_C_T_b38; SNP on Chromosome 13 (Genotype Tissue Expression, rs9576177))
MS4A14 (chr11_60377337_C_A_b38; SNP on Chromosome 11 (Genotype Tissue Expression, rs4290253))
LILRA4 (chr19_54229648_G_C_b38; SNP on Chromosome 19 (Genotype Tissue Expression, rs189075031))
ENC1 (chr5_74631711_TG_T_b38; SNP on Chromosome 5 (Genotype Tissue Expression, rs111539931))
HSD17B13 (chr4_87287114_A_C_b38; SNP on Chromosome 4 (Genotype Tissue Expression, rs7684895))
ATP12A (chr13_24683582_T_C_b38; SNP on Chromosome 13 (Genotype Tissue Expression, rs113004012))
ADAT2 (chr6_143429024_G_GA_b38; SNP on Chromosome 6 (Genotype Tissue Expression, rs138311379))
NDUFA10 (chr2_239960810_G_A_b38; SNP on Chromosome 2 (Genotype Tissue Expression, rs8369))
CDC20B (chr5_55174311_G_GA_b38; SNP on Chromosome 5 (Genotype Tissue Expression, rs5867967))
NDUFS5 (chr1_39002352_T_C_b38; SNP on Chromosome 1 (Genotype Tissue Expression, rs4147758))
APOBEC3B (chr22_38959104_T_C_b38; SNP on Chromosome 22 (Genotype Tissue Expression, rs4365560))
CC2D1A (chr19_13879957_T_C_b38; SNP on Chromosome 19 (Genotype Tissue Expression, rs7245892))
CSGALNACT1 (chr8_19697887_C_T_b38; SNP on Chromosome 8 (Genotype Tissue Expression, rs1492636))
RARRES1 (chr3_158732291_T_C_b38; SNP on Chromosome 3 (Genotype Tissue Expression, rs7621322))
BTN3A2 (chr6_26372599_C_T_b38; SNP on Chromosome 6 (Genotype Tissue Expression, rs12174602))
HLA-DQB2, HLA-DQA1 (chr6_32659351_C_T_b38; SNP on Chromosome 6 (Genotype Tissue Expression, rs9273400))
ASRGL1 (chr11_62360105_T_C_b38; SNP on Chromosome 11 (Genotype Tissue Expression, rs7123323))
RBM6 (chr3_49922955_T_C_b38; SNP on Chromosome 3 (Genotype Tissue Expression, rs62262093))
MZT2A (chr2_131476167_C_A_b38; SNP on Chromosome 2 (Genotype Tissue Expression, rs2622026))
SCIN (chr7_12552215_C_G_b38; SNP on Chromosome 7 (Genotype Tissue Expression, rs10226877))
ARPIN-AP3S2 (chr15_89912147_C_G_b38; SNP on Chromosome 15 (Genotype Tissue Expression, rs1256837))
BEGAIN (chr14_100539558_C_T_b38; SNP on Chromosome 14 (Genotype Tissue Expression, rs4072539))
CLEC20A (chr1_178497634_A_C_b38; SNP on Chromosome 1 (Genotype Tissue Expression, rs6666248))
PXDC1 (chr6_3919160_T_C_b38; SNP on Chromosome 6 (Genotype Tissue Expression, rs6910820))
BEAN1 (chr16_66550091_G_C_b38; SNP on Chromosome 16 (Genotype Tissue Expression, rs3743715))
BCAT1 (chr12_24926372_G_T_b38; SNP on Chromosome 12 (Genotype Tissue Expression, rs140728871))
EPDR1, SFRP4 (chr7_37910127_A_G_b38; SNP on Chromosome 7 (Genotype Tissue Expression, rs2598114))
PRMT7 (chr16_68354489_T_A_b38; SNP on Chromosome 16 (Genotype Tissue Expression, rs3785125))
